Gene list: TG(18:0/18:3(9Z,12Z,15Z)/20:4(5Z,8Z,11Z,14Z))
Species: Homo sapiens
Database: Harmonizome dataset HMDB Metabolites of Enzymes
Link: http://www.hmdb.ca/metabolites/HMDB45305
Set type: metabolite
Association: protein-metabolite associations by manual literature curation
Measurement: association by literature curation

Genes (34):
APOA1, APOA4, APOA5, APOB, APOC3, APOE, CD36, CEL, CES1, CETP, CPT1A, CPT1B, CPT2, DGAT1, DGAT2, LIPA, LIPC, LIPE, LIPF, LIPG, LPL, MGLL, MOGAT1, MOGAT2, MOGAT3,
MTTP, P4HB, PLB1, PNLIP, PNLIPRP1, PNLIPRP2, PNPLA3, PNPLA4, SLC27A1
